GO term: purine-specific mismatch base pair DNA N-glycosylase activity
Species: Canis lupus familiaris
Database: Gene Ontology annotations
Description: Catalysis of the removal of purines present in mismatches, especially opposite oxidized purines, by cleaving the N-C1' glycosidic bond between the target damaged DNA base and the deoxyribose sugar. The reaction releases a free base and leaves an apurinic (AP) site.
Identifier: GO:0000701
Parent terms: is a mismatch base pair DNA N-glycosylase activity
Aspect: molecular function
Evidence codes: IBA biological aspect of ancestor; IEA electronic annotation

Genes annotated directly (2):
- MUTYH (mutY DNA glycosylase): enables, IEA; IBA
- PCNA (proliferating cell nuclear antigen): enables, IEA
